microRNA set: ZNF282
Species: Homo sapiens
Database: miEAA, NPInter mature

microRNAs (31):
hsa-miR-503-3p, hsa-miR-149-3p, hsa-miR-15b-5p, hsa-miR-195-3p, hsa-miR-30c-1-3p, hsa-miR-766-3p, hsa-miR-6088, hsa-miR-497-3p, hsa-miR-29c-3p, hsa-miR-377-3p, hsa-miR-16-1-3p, hsa-miR-30c-2-3p, hsa-miR-4770, hsa-miR-18a-3p, hsa-miR-514b-3p, hsa-miR-143-3p, hsa-miR-424-5p, hsa-miR-1251-5p, hsa-miR-324-3p, hsa-miR-513c-5p, hsa-miR-218-1-3p, hsa-miR-342-3p, hsa-miR-103a-2-5p, hsa-miR-3177-5p, hsa-miR-3192-5p,
hsa-miR-668-3p, hsa-miR-3064-3p, hsa-miR-455-3p, hsa-miR-6504-3p, hsa-miR-744-3p, hsa-miR-4292
